# abnormal heterochromatin assembly by small RNA

Organism: Schizosaccharomyces pombe
Source: PomBase single-locus phenotype annotations

A cellular process phenotype observed in the vegetative growth phase of the life cycle in which assembly of heterochromatin mediated by small RNA is abnormal. Small RNA-mediated heterochromatin assembly results in transcriptional silencing.

Genes whose perturbation gives this phenotype (2):
- rpb2 (DNA-directed RNA polymerase II subunit Rpb2): rpb2-m203 (amino_acid_mutation, Not assayed or wild type, transcript expression level) PMID:15947136
- dri1 (RNA-binding protein involved in heterochromatin assembly Dri1): dri1delta (deletion, transcript expression level) PMID:33693625

Further genes annotated to more specific terms (14):
- ago1 (argonaute)
- arb1 (argonaute inhibitor protein 1)
- ath1 (ataxin-2-like protein)
- chp1 (heterochromatin (HP1) family chromodomain protein Chp1)
- clr3 (class 2 histone deacetylase Clr3)
- clr4 (histone lysine H3-K9 methyltransferase (Suv39) Clr4)
- dcr1 (dicer)
- mkt1 (post-transcriptional RNA stability regulator Mkt1)
- mug174 (coilin Mug174)
- rdp1 (RNA-directed RNA polymerase (RDRC) Rdp1)
- sir2 (histone deacetylase, Sirtuin family, NAD-dependent Sir2)
- SPOM_SPAC18G6.13 (uncharacterized protein)
- swi6 (heterochromatin (HP1) family chromodomain protein Swi6)
- tgs1 (RNA methyltransferase Tgs1)

Identifier: FYPO:0000187
Synonyms: abnormal chromatin silencing by small RNA; abnormal heterochromatin assembly by small RNA during vegetative growth; abnormal RNAi-mediated chromatin silencing
Parent terms: is a abnormal chromatin silencing
Child terms with annotated genes: decreased heterochromatin assembly by small RNA (15)
